positive regulation of transferase activity (GO:0051347)
Caenorhabditis elegans, WormEnrichr library GO Biological Process AutoRIF

Set type: genes linked to the term through PubMed papers that mention both

Genes (41):
aakb-1, aakg-1, aakg-4, aakg-5, age-1, bre-5, C07E3.9, catp-6, ccf-1, cdk-1, daf-15, daf-16, daf-2, dkf-1, egg-4, egg-5, egl-1, elt-2, F15E6.3, fem-3, gem-1, gld-1, gld-2, gld-3, gon-2,
hsp-90, let-23, let-60, lin-1, lin-12, lin-3, lin-45, mbk-2, mpk-1, mrp-1, nhr-49, pdhk-2, pmk-1, prmt-1, skn-1, swsn-4
